Organism: Mus musculus (genes given as human orthologs)
Source: Harmonizome dataset MPO Gene-Phenotype Associations
Set type: phenotype
Association: gene-phenotype associations from phenotyping studies of knockout mice
Measurement: association by various assays depending on phenotype

Genes (22):
- BCL3 (BCL3 transcription coactivator)
- BCL6 (BCL6 transcription repressor)
- CD19 (CD19 molecule)
- CD40 (CD40 molecule)
- CD40LG (CD40 ligand)
- CD86 (CD86 molecule)
- CXCR5 (C-X-C motif chemokine receptor 5)
- HLA-DQB1 (major histocompatibility complex, class II, DQ beta 1)
- IL2RG (interleukin 2 receptor subunit gamma)
- IRF4 (interferon regulatory factor 4)
- LTA (lymphotoxin alpha)
- LTB (lymphotoxin beta)
- LTBR (lymphotoxin beta receptor)
- NFKB2 (nuclear factor kappa B subunit 2)
- NFKBIA (NFKB inhibitor alpha)
- PIK3CD (phosphatidylinositol-4,5-bisphosphate 3-kinase catalytic subunit delta)
- POU2AF1 (POU class 2 homeobox associating factor 1)
- SHARPIN (SHANK associated RH domain interactor)
- SOCS1 (suppressor of cytokine signaling 1)
- TNF (tumor necrosis factor)
- TRADD (TNFRSF1A associated via death domain)
- TRAF2 (TNF receptor associated factor 2)

Gene list: absent spleen germinal center
absence of the area of the spleen secondary B follicle where rapid B-cell proliferation, somatic hypermutation, and selection for antigen binding occurs (Mammalian Phenotype Ontology, MP_0008474)
Link: http://www.informatics.jax.org/searches/Phat.cgi?id=MP:0008474
